Organism: Homo sapiens
Source: Harmonizome dataset TargetScan Predicted Conserved microRNA Targets
Set type: microRNA
Association: target gene-microRNA associations predicted using conserved miRNA seed sequences
Measurement: association by computational motif search

Genes (16):
RAB14 EMSY AEBP2 HLX RPRM MEX3C CAB39 FBXL19 SAMD4B TSC1 MEF2A TBX1 TRIM66 UNC5C HIPK2 SPPL3

Gene set: hsa-miR-1537
microRNA 1537. microRNAs (miRNAs) are short (20-24 nt) non-coding RNAs that are involved in post-transcriptional regulation of gene expression in multicellular organisms by affecting both the stability and translation of mRNAs. miRNAs are transcribed by RNA polymerase II as part of capped and polyadenylated primary transcripts (pri-miRNAs) that can be either protein-coding or non-coding. The primary transcript is cleaved by the Drosha ribonuclease III enzyme to produce an approximately 70-nt stem-loop precursor miRNA (pre-miRNA), which is further cleaved by the cytoplasmic Dicer ribonuclease to generate the mature miRNA and antisense miRNA star (miRNA*) products. The mature miRNA is incorporated into a RNA-induced silencing complex (RISC), which recognizes target mRNAs through imperfect base pairing with the miRNA and most commonly results in translational inhibition or destabilization of the target mRNA. The RefSeq represents the predicted microRNA stem-loop. [provided by RefSeq, Sep 2009] (NCBI Entrez Gene Database, 100302139)
Link: http://www.targetscan.org/cgi-bin/targetscan/vert_70/targetscan.cgi?mirg=hsa-miR-1537
